GO term: negative regulation of organ growth
Species: Drosophila melanogaster
Database: Gene Ontology annotations
Description: Any process that stops, prevents, or reduces the frequency, rate or extent of growth of an organ of an organism.
Identifier: GO:0046621
Parent terms: is a regulation of organ growth; is a negative regulation of developmental growth; is a negative regulation of multicellular organismal process
Regulates: negatively regulates organ growth
Aspect: biological process
Evidence codes: IBA biological aspect of ancestor; IGI genetic interaction; IMP mutant phenotype; TAS traceable author statement

Genes annotated directly (19):
- Tao (Tao): involved in, IMP PMID:22075148
- RtGEF (Rho-type guanine nucleotide exchange factor): involved in, IGI with Git PMID:25484297; IGI with yki PMID:25484297; IGI with hpo PMID:25484297
- sav (salvador): involved in, TAS PMID:14691557
- Git (G protein-coupled receptor kinase interacting ArfGAP): involved in, IGI with Git PMID:25484297; IGI with hpo PMID:25484297
- Xbp1 (X box binding protein-1): involved in, IMP PMID:36215479
- cic (capicua): involved in, IGI with mnb PMID:27601662
- Ptp61F (Protein tyrosine phosphatase 61F): involved in, IMP PMID:36384105
- Ire1 (Inositol-requiring enzyme-1): involved in, IMP PMID:36215479
- gig (gigas): involved in, IGI with FB:FBgn0290397 PMID:11348592; IGI with FB:FBgn0290397 PMID:11390358
- crb (crumbs): involved in, IMP PMID:20498073
- kibra (kibra): involved in, IMP PMID:20159600; IBA
- ft (fat): involved in, IMP PMID:17045801; IGI with wts PMID:18077345
- Mer (Merlin): involved in, IGI with ex PMID:16341207; IMP PMID:17258190
- Hsc70-3 (Heat shock protein 70 cognate 3): involved in, IMP PMID:36215479
- Rox8 (Rox8): involved in, IMP PMID:33203680
- Pten (Phosphatase and tensin homolog): acts upstream of, IMP PMID:10962553
- ex (expanded): involved in, IGI with Mer PMID:16341207; IMP PMID:17258190; IGI with wts PMID:18077345
- Tsc1 (Tsc1): involved in, IMP PMID:11348591; IGI with gig PMID:11348592; IGI with gig PMID:11390358; IMP PMID:11390358
- CG10508 (uncharacterized protein): involved in, IBA
